Disease: Gastrointestinal Stromal Tumors
Species: Homo sapiens
Database: Comparative Toxicogenomics Database
Identifier: MESH:D046152

Marker or mechanism genes (46):
- B9D1 (B9 domain containing 1): PMID 27793025
- BOC (BOC cell adhesion associated, oncogene regulated): PMID 27793025
- C2CD3 (C2 domain containing 3 centriole elongation regulator): PMID 27793025
- CC2D2A (coiled-coil and C2 domain containing 2A): PMID 27793025
- CD3E (CD3 epsilon subunit of T-cell receptor complex): PMID 27793025
- CDON (cell adhesion associated, oncogene regulated): PMID 27793025
- CTNNA1 (catenin alpha 1): PMID 27793025
- DISP1 (dispatched RND transporter family member 1): PMID 27793025
- DMD (dystrophin): PMID 24793134
- DYRK2 (dual specificity tyrosine phosphorylation regulated kinase 2): PMID 27793025
- ELP4 (elongator acetyltransferase complex subunit 4): PMID 27793025
- FOXF1 (forkhead box F1): PMID 27793025
- GLI1 (GLI family zinc finger 1): PMID 27793025
- GLI2 (GLI family zinc finger 2): PMID 27793025
- GLI3 (GLI family zinc finger 3): PMID 27793025
- GLIS2 (GLIS family zinc finger 2): PMID 27793025
- HHAT (hedgehog acyltransferase): PMID 27793025
- HHIP (hedgehog interacting protein): PMID 27793025
- HIPK1 (homeodomain interacting protein kinase 1): PMID 27793025
- HIPK2 (homeodomain interacting protein kinase 2): PMID 27793025
- IFT172 (intraflagellar transport 172): PMID 27793025
- IFT52 (intraflagellar transport 52): PMID 27793025
- IFT88 (intraflagellar transport 88): PMID 27793025
- IHH (Indian hedgehog signaling molecule): PMID 27793025
- KIF3A (kinesin family member 3A): PMID 27793025
- KIT (KIT proto-oncogene, receptor tyrosine kinase): PMID 16740725, 20028860, 27793025
- NDST1 (N-deacetylase and N-sulfotransferase 1): PMID 27793025
- NME7 (NME/NM23 family member 7): PMID 27793025
- NPC1 (NPC intracellular cholesterol transporter 1): PMID 27793025
- PDGFRA (platelet derived growth factor receptor alpha): PMID 20028860
- PTCH1 (patched 1): PMID 27793025
- PTCH2 (patched 2): PMID 27793025
- RAB23 (RAB23, member RAS oncogene family): PMID 27793025
- RB1 (RB transcriptional corepressor 1): PMID 27793025
- RPL24 (ribosomal protein L24): PMID 27793025
- SALL3 (spalt like transcription factor 3): PMID 27793025
- SDHB (succinate dehydrogenase complex iron sulfur subunit B): OMIM 606764
- SDHC (succinate dehydrogenase complex subunit C): OMIM 606764
- SMO (smoothened, frizzled class receptor): PMID 27793025
- STK36 (serine/threonine kinase 36): PMID 27793025
- SUFU (SUFU negative regulator of hedgehog signaling): PMID 27793025
- TGFBR2 (transforming growth factor beta receptor 2): PMID 27793025
- TMEM17 (transmembrane protein 17): PMID 27793025
- TMEM231 (transmembrane protein 231): PMID 27793025
- TULP3 (TUB like protein 3): PMID 27793025
- ZBTB11 (zinc finger and BTB domain containing 11): PMID 27793025
